Set: MP_SIRENOMELIA
Species: Mus musculus
Database: MSigDB 2026.2.Mm, Mammalian Phenotype Ontology
Description: fusion of the caudal-most (posterior or lower) limbs often with partial or complete fusion of the autopods
Exact source: MP:0003445

Members (5):
Cyp26a1, Dact1, Lrp6, Map4k4, Wnt3a
